microRNA set: negative regulation of amyloid-beta clearance
Species: Homo sapiens
Database: miEAA, miRPathDB GO Biological process mature

microRNAs (1):
- hsa-miR-9-5p
